Ischemic stroke
Homo sapiens, miEAA, MNDR precursor

microRNAs (6):
hsa-let-7b hsa-mir-126 hsa-mir-21 hsa-mir-30a hsa-mir-361 hsa-mir-519e
